# inner ear auditory receptor cell differentiation

Organism: Rattus norvegicus
Source: Gene Ontology annotations
Aspect: biological process
Evidence codes: IEA electronic annotation; IEP expression pattern; IMP mutant phenotype; ISO sequence orthology

The process in which a relatively unspecialized inner cell acquires specialized features of an auditory hair cell.

Genes annotated directly (2):
- Jag1 (jagged canonical Notch ligand 1): acts upstream of or within, ISO | involved in, IMP PMID:10887092; IEA
- Pls3 (plastin 3): involved in, IEP PMID:12378542

Genes annotated directly: acts upstream of or within, ISO (17):
Minar2, Kcnma1, Pou4f3, Gabrb2, Gabra5, Ush1c, Mcoln3, Myo6, Gfi1, Cux1, Myo7a, Grxcr1, Cdh23, Clrn2, Atoh1, Gabrb3, Pcdh15

Further genes annotated to more specific terms (34):
Ankrd24 Atp2b2 Clic5 Clrn1 Dll1 Elmod3 Fgfr1 Grxcr2 Jag2 Kcnq1 Lhfpl5 Mir96 Myo3a Myo3b Nherf1 Notch1 Pafah1b1 Pdzd7 Pls1 Rac1 Rbpj Rest Ripor2 Scrib Slc4a7
Slitrk6 Sod1 Strc Tecta Tmc1 Tprn Triobp Wdpcp Whrn

Identifier: GO:0042491
Synonyms: auditory hair cell differentiation
Parent terms: is a hair cell differentiation; is a inner ear receptor cell differentiation
Child terms with annotated genes: auditory receptor cell fate commitment (5); auditory receptor cell development (35)
